# P00016 Cytoskeletal regulation by Rho GTPase

Organism: Rattus norvegicus
Source: miEAA, miRWalk Pathways mature

microRNAs (2):
- rno-miR-494-3p
- rno-miR-134-5p
